GO term: mRNA transport
Species: Candida dubliniensis CD36
Database: Gene Ontology annotations
Description: The directed movement of mRNA, messenger ribonucleic acid, into, out of or within a cell, or between cells, by means of some agent such as a transporter or pore.
Identifier: GO:0051028
Parent terms: is a RNA transport
Child terms with annotated genes: mRNA export from nucleus (13)
Aspect: biological process
Evidence codes: IEA electronic annotation

Genes annotated directly (2):
- MEX67 (Mex67p): acts upstream of or within, IEA
- SHE3 (She3p): acts upstream of or within, IEA

Further genes annotated to more specific terms (13):
CD36_11160, CD36_16100, CD36_51440, CD36_54230, CD36_84550, CD36_86980, ELF1, GCR3, GLE2, KAP120, MLP1, NUP188, NUP84
